Pathway: Acyl chain remodelling of PS
Species: Rattus norvegicus
Database: Reactome, Enrichment Map gene sets
Identifier: R-RNO-1482801.1
Note: members projected from human orthologs

Genes (21):
Lpcat3, Lpcat4, Mboat1, Osbpl10, Osbpl5, Osbpl8, Pla1a, Pla2g10, Pla2g12a, Pla2g1b, Pla2g2a, Pla2g2d, Pla2g2f, Pla2g4a, Pla2g4b, Pla2g4d, Pla2g4e, Pla2g4f, Pla2g5, Pla2r1, Plaat3
